# heterochromatin

Organism: Homo sapiens
Source: Gene Ontology annotations
Aspect: cellular component
Evidence codes: IBA biological aspect of ancestor; IDA direct assay; IEA electronic annotation; IMP mutant phenotype; ISS sequence or structural similarity; TAS traceable author statement

A compact and highly condensed form of chromatin that is refractory to transcription.

Genes annotated directly (38):
- ANAPC7 (anaphase promoting complex subunit 7): located in, IMP PMID:34942119
- ASB7 (ankyrin repeat and SOCS box containing 7): is active in, IDA PMID:40440427; IBA
- ATRX (ATRX chromatin remodeler): located in, TAS PMID:10570185; IEA
- BEND3 (BEN domain containing 3): located in, IDA PMID:21914818; IEA
- CBX1 (chromobox 1): is active in, IDA PMID:41094145 | located in, TAS PMID:9169582; IEA
- CBX2 (chromobox 2): is active in, IBA | located in, IEA
- CBX3 (chromobox 3): located in, IDA PMID:11124534; IEA
- CBX5 (chromobox 5): is active in, IDA PMID:16127177; IDA PMID:40440427 | located in, TAS PMID:8663349; IEA
- CHD5 (chromodomain helicase DNA binding protein 5): located in, ISS; IEA
- CNOT12 (CCR4-NOT transcription complex subunit 12): is active in, IBA | located in, IDA PMID:11854288
- DNMT1 (DNA methyltransferase 1): is active in, IDA PMID:29053958 | located in, IEA
- EZH1 (enhancer of zeste 1 polycomb repressive complex 2 subunit): located in, ISS PMID:19026781
- EZH2 (enhancer of zeste 2 polycomb repressive complex 2 subunit): is active in, IDA PMID:15231737
- FOXC1 (forkhead box C1): located in, IDA PMID:15684392
- H1-2 (H1.2 linker histone, cluster member): is active in, IDA PMID:26581166; IDA PMID:38530350
- H1-3 (H1.3 linker histone, cluster member): is active in, IDA PMID:38530350
- H1-4 (H1.4 linker histone, cluster member): is active in, IDA PMID:40240600 | located in, IDA PMID:15911621
- H1-5 (H1.5 linker histone, cluster member): located in, IDA PMID:15911621
- H2AZ1 (H2A.Z variant histone 1): located in, IDA PMID:19834540
- KMT5C (lysine methyltransferase 5C): located in, IDA PMID:19486527
- MECP2 (methyl-CpG binding protein 2): is active in, IBA | located in, IDA PMID:11441023; IEA
- MORC2 (MORC family CW-type zinc finger 2): located in, IDA PMID:28581500
- MPHOSPH8 (M-phase phosphoprotein 8): is active in, IBA | located in, IDA PMID:20871592; IDA PMID:28581500
- ORC2 (origin recognition complex subunit 2): is active in, IBA | located in, IDA PMID:15215892; IEA
- PPHLN1 (periphilin 1): is active in, IDA PMID:26022416
- PSIP1 (PC4 and SRSF1 interacting protein 1): located in, IDA PMID:12796494
- SALL1 (spalt like transcription factor 1): located in, IDA PMID:15158448; IEA
- SIRT1 (sirtuin 1): located in, IDA PMID:15469825; IEA
- SIRT2 (sirtuin 2): located in, ISS
- SMARCAD1 (SNF2 related chromatin remodeling ATPase with DExD box 1): located in, ISS; IEA
- SUV39H1 (SUV39H1 histone lysine methyltransferase): is active in, IDA PMID:10671371; IDA PMID:10949293; IDA PMID:24728993 | located in, IDA PMID:18004385; IEA
- TASOR (transcription activation suppressor): is active in, IBA | located in, IDA PMID:28581500
- TOP2B (DNA topoisomerase II beta): colocalizes with, IDA PMID:9049244
- UBA1 (ubiquitin like modifier activating enzyme 1): colocalizes with, IDA PMID:1376922
- UHRF1 (ubiquitin like with PHD and ring finger domains 1): located in, IDA PMID:17967883; IDA PMID:21489993; IDA PMID:21777816; IEA
- UHRF2 (ubiquitin like with PHD and ring finger domains 2): located in, ISS; IEA
- WDR76 (WD repeat domain 76): is active in, IBA | located in, IMP (part of nucleus; existence overlaps DNA damage response) PMID:27248496
- ZBTB18 (zinc finger and BTB domain containing 18): located in, IDA PMID:9756912

Genes annotated directly: located in, IEA (17):
- DNMT3L (DNA methyltransferase 3 like)
- RRP1B (ribosomal RNA processing 1B)
- CBX8 (chromobox 8)
- EME1 (essential meiotic structure-specific endonuclease 1)
- DDX6 (DEAD-box helicase 6)
- TCP1 (t-complex 1)
- SATB1 (SATB homeobox 1)
- SALL4 (spalt like transcription factor 4)
- MBD3 (methyl-CpG binding domain protein 3)
- H3-4 (H3.4 histone, cluster member)
- HDAC1 (histone deacetylase 1)
- MBD2 (methyl-CpG binding domain protein 2)
- CBX6 (chromobox 6)
- TRIM28 (tripartite motif containing 28)
- DNMT3A (DNA methyltransferase 3 alpha)
- RNF2 (ring finger protein 2)
- BMI1 (BMI1 proto-oncogene, polycomb ring finger)

Further genes annotated to more specific terms (35):
- BAZ1A (bromodomain adjacent to zinc finger domain 1A)
- BAZ1B (bromodomain adjacent to zinc finger domain 1B)
- BAZ2A (bromodomain adjacent to zinc finger domain 2A)
- CDKN2A (cyclin dependent kinase inhibitor 2A)
- CENPA (centromere protein A)
- CENPB (centromere protein B)
- CENPC (centromere protein C)
- CFDP1 (chromatin remodeling protein CFDP1)
- CHRAC1 (chromatin accessibility complex subunit 1)
- EED (embryonic ectoderm development)
- ESCO2 (establishment of sister chromatid cohesion N-acetyltransferase 2)
- FLYWCH1 (FLYWCH-type zinc finger 1)
- G2E3 (G2/M-phase specific E3 ubiquitin protein ligase)
- HELLS (helicase, lymphoid specific)
- HMGA1 (high mobility group AT-hook 1)
- HMGA2 (high mobility group AT-hook 2)
- IKZF1 (IKAROS family zinc finger 1)
- INCENP (inner centromere protein)
- KDM4A (lysine demethylase 4A)
- KDM4C (lysine demethylase 4C)
- KDM4D (lysine demethylase 4D)
- LRWD1 (leucine rich repeats and WD repeat domain containing 1)
- MACROH2A1 (macroH2A.1 histone)
- NCAPD3 (non-SMC condensin II complex subunit D3)
- NOP53 (NOP53 ribosome biogenesis factor)
- PHC1 (polyhomeotic homolog 1)
- RING1 (ring finger protein 1)
- RRP8 (ribosomal RNA processing 8)
- SIRT6 (sirtuin 6)
- SMARCA5 (SNF2 related chromatin remodeling ATPase 5)
- SNAI1 (snail family transcriptional repressor 1)
- SUV39H2 (SUV39H2 histone lysine methyltransferase)
- SUZ12 (SUZ12 polycomb repressive complex 2 subunit)
- ZNF512 (zinc finger protein 512)
- ZNF618 (zinc finger protein 618)

Identifier: GO:0000792
Synonyms: transcriptionally inactive chromatin; transcriptionally silent chromatin
Parent terms: is a chromatin
Child terms with annotated genes: sex chromatin (6); pericentric heterochromatin (34); rDNA heterochromatin (5); senescence-associated heterochromatin focus (3)
